Organism: Homo sapiens
Source: Harmonizome dataset DISEASES Text-mining Gene-Disease Association Evidence Scores
Set type: disease
Association: gene-disease associations from automated text-mining of biomedical literature
Measurement: association by text-mining

Genes (1570):
AFP, GPC3, TP53, ALB, F2, AKT1, CASP3, CCND1, BAX, CYP1A1, PCNA, GOT2, STAT3, GOT1, CDH1, BIRC5, TAT, GGT1, GSTA1, AHR, GSTA4, SHC3, GSTA2, MTOR, GSTA3,
HBE1, MMP2, IFNA1, MET, TNFSF10, IGF2, MMP9, ALPG, ALPP, ALPL, MAT1A, VEGFA, CDKN1A, TERT, CCL15, PROM1, KRAS, BCL2L1, JUN, ZHX2, GNMT, CASP8, ANXA5, TGFB1, KRT19,
IFNL3, CASP9, PSMD10, MAT2A, GLUL, CD81, CDKN2A, CD34, HRAS, TF, CYP2E1, KRT7, PTEN, INS, ASGR1, ASGR2, HIF1A, HK1, CD4, FN1, IL6, PTGS2, CCNB1, ELANE, TNF,
CTNNB1, FOXM1, LAPTM4B, EGFR, FTL, XIAP, RASSF1, SPP1, PARP1, FTH1, BSG, CDK4, RGN, SMUG1, CYP1A2, CD44, HNF1A, ABCB1, DLC1, GSTP1, PNMT, FOS, CDK2, ARNT, HNF4A,
FAH, EPCAM, FASLG, CYP2B6, MDM2, GGT2P, IL2, MYC, HFE, GOLPH3, ODC1, HSPA4, KRT8, PNPLA3, BECN1, DNTT, CDK1, COL18A1, SOD2, G6PC1, DLGAP5, CDH2, KLF6, CAT, IGF2R,
HDGF, NQO1, NR3C1, NR1H4, PKM, URGCP, KDR, TM4SF5, MAPK8, COPS5, KRT18, MAGEC2, PPIG, SLCO1B3, IGF1R, HPR, INSR, ASS1, SRC, PPARG, GSTM1, HPSE, HTATIP2, RAF1, SMAD3,
ABCC3, IQGAP2, STAT1, H3-7, DNMT3B, HP, IGF1, PEG10, H3-3B, H3-3A, PLAU, GPX1, DNMT1, AKR1B10, FOXP3, HK2, FGF2, GLB1, GAPDH, PPAT, ABCG2, SERPINA1, ABCB4, MGAT5, IFNAR2,
PPARA, OAZ3, STARD13, IRS1, CPS1, SMAD2, FZD7, SKP2, CDC25C, XRCC1, EPHX1, MIR221, HDAC9, HAMP, GPX4, BCL2, ANGPT2, MTDH, GPX5, IFNA2, ALDH3A1, HLA-A, CCNG1, MIR21, ACTB,
HPX, ABCC2, NOTCH1, SREBF1, THY1, NBPF10, ACTG1, AR, LAMTOR5, COMMD7, EIF2AK3, ESR1, FASN, FLT1, MIR146A, EZH2, MAGEA3, DNAH8, CD86, DKK1, POLR2E, AXIN1, VWCE, UGT1A9, CYP3A4,
SMAD4, NCAM1, OCM2, NR1I3, RPS6KB1, GLI1, PKLR, ALDOB, SERPINB1, HLA-C, MICA, UGT1A7, TIMP2, HDAC1, RUNX3, CDH17, HBA1, HBA2, OCM, FGFR4, ATG5, CALM1, SLC10A1, FGL1, TTR,
YAP1, CSN1S1, DECR1, CD80, TSPO, CALM3, CALM2, SMYD3, HMGCR, ARG1, SULF1, RXRA, SERPINA7, AIFM1, ENGASE, UCKL1, GSTM2, IGHV3-30, PTPRE, ABCB11, GOLM1, CDK14, MIR214, JAK1, SULF2,
UCK1, SEBOX, SALL4, NFKBIA, FADD, SMAD7, KRT20, ICAM1, CTSD, NR1I2, HMOX1, MACC1, TNFRSF10B, HSP90AA1, MDK, RNASEH2A, APOA1, CLDN1, DDIT3, NRAS, CDC25A, PLPP5, UGT1A1, MMP7, MAPK3,
SST, BCHE, HGF, CLDN10, ANXA2, FGF1, PLK1, MGAT3, CDKN1B, TIMP1, GSTT4, GSTT1, BIRC2, FGF19, SOCS1, YY1AP1, SIRT1, CAV1, IL1B, ARHGAP18, CLTC, CBX4, UCK2, SERPINC1, CLDN7,
BHMT, BCL2L11, PLG, PDCD4, TFRC, GFER, PTPN11, TXN, CRYZ, CDC42, CHD1L, RUVBL2, NANOG, EIF4EBP1, SOCS3, AZIN1, LDLR, CXCL8, STMN1, DLK1, GABRE, NCOA5, TYMS, IGFBP3, APOB,
GPR148, OTC, LECT2, CP, H2AX, NFE2L2, UGT1A3, UGT1A5, CAD, HLA-B, MIR222, HAVCR1, ARID2, SNN, REG3A, SLC2A1, CFH, AKR1B1, SP1, TWIST1, SFRP1, MTA1, RAC1, TYMP, RASSF5,
TLR3, IGFBP1, HSP90B1, TDO2, ASPH, CIP2A, LEP, RAC3, GZMB, GCG, TCP10L, JAK2, UGT1A4, RB1, MCM3, KLRK1, CD68, ZNF689, ARHGAP1, CORO1C, SLC22A1, CDK6, ETS1, SRF, CXCL12,
ALDH2, EEF1A1, TCN1, ATG7, SCD, EGR1, CRP, ECHS1, KIF1B, GSK3B, TLR4, CTSB, ITGB1, CDKN1C, CXCL17, TFCP2, FUT8, LIN28B, AHSG, ZEB2, UBD, SOS1, MMP14, B3GAT2, EPHA2,
F8, SLC5A5, SERPINB3, CENPA, DDX21, ERBB2, ADRA1D, SNAI1, CEACAM1, PXN, STAT2, SERPINA4, PRDX5, BMI1, MUC1, FHIT, MTTP, ELAVL1, HPGDS, FTO, MIR130B, CCT3, ABCC4, SLC35A2, MMP1,
DKK4, ACOX1, TNS1, CHEK1, UGT1A10, UGT1A8, MAGEA1, G6PD, DIABLO, GAGE12I, CSF2, MIR96, VPS35L, NCK1, CHGA, DEPDC5, CLEC3A, KLF8, DPYD, PHB1, CD83, RPS6, CLEC2B, HEPN1, TNFRSF6B,
HCCS, ESM1, PTPN12, GADD45B, GCLM, CD24, CPB1, CCN2, NDRG2, CYP1B1, HLA-DPA1, EGFL7, SH2D4A, CREB1, JAG1, PTPRD, IGF2BP3, MCM7, TGFBR1, CXCR4, EIF5A2, NT5E, CCNE1, MIRLET7C, DNMT3A,
ING3, ALDOA, SLCO1B1, MGAT4A, ATF4, PTPA, ABCC1, POR, IL10, NDUFA9, H2AC20, H2AC18, H2AC19, CLEC10A, MAPK9, MAT2B, HMGB1, CYP7A1, GAGE1, SQSTM1, GSR, PLP2, YBX3, MIR17, ENPP2,
TMBIM4, SCARA5, LPA, MIA2, NR0B2, SRY, ALPI, EIF2S1, MIR223, CDKN3, COASY, CSNK2B, PAK1, AKR1A1, CXCL10, MDH1, NDRG1, MANEA, ERN1, MAP2K7, UGT1A6, ATF6, ERAS, TGFBR2, H1-0,
KEAP1, TICAM2, TOP1, SLCO2B1, CDK20, CDC25B, GOT1L1, CLIP2, CYP2A6, S100A4, AURKB, BIRC3, E2F3, ZSCAN32, IQGAP1, EIF5A, ANGPTL4, MMP10, IGDCC4, OCLN, RBP1, TRIM44, SSTR2, SSX1, ATM,
JTB, IFNAR1, CCNA2, HSPA1B, OXCT2, ACTBL2, ZEB1, MDH2, LDHA, PGK1, GADD45A, NFIA, XRCC6, CAPNS1, PIM3, MIEN1, CTTN, PKN1, MTSS1, SND1, MAP4, F3, RPLP0, HSPA1A, ST6GAL1,
MAL2, SGF29, MGMT, NFIB, IRF9, E2F1, MNT, ENO1, RTF1, CDC6, HPD, DACT2, PGRMC1, MCM2, BNIP3, LGALS1, GJB1, ZNF267, LASP1, VEGFC, CD82, XPO4, CFLAR, PDIA3, TEP1,
E2F8, TOP2B, CDSN, MGAT4B, CCND2, GZMA, ACTR1B, APOE, HIVEP3, PRAP1, ITGA2, CCR6, TM4SF4, DEDD2, PYGB, CNN1, HINT2, CDK5RAP3, PEBP1, YY1, PYGL, CISH, HNRNPK, FOXA3, ITIH4,
LGALS4, RAB15, FGFR1, XAF1, ETS2, GHR, PRF1, PRKAR1A, ALDH3B2, BIRC7, HEPACAM, ATIC, NME2, ID1, MPZL1, GUSB, HSPA9, SDC2, ZBTB7A, CDHR2, P4HB, SARNP, TFAP4, PINX1, VNN3P,
CES1, SPINT2, AREG, ANGPT1, SALL3, KAT2B, CEBPD, SOX2, PYGM, SCARB1, GCLC, FOXO1, TFR2, PIM2, ST6GAL2, CCL20, CYTH3, DUSP28, DUSP21, LIN28A, CHP2, RBP5, FAM9C, RPL36A, FHIP2B,
ARHGEF39, MSGN1, ASB4, PNLIPRP3, FST, TNFRSF10A, WWOX, NFIC, PLK4, ITGA6, CYP2C9, NUAK1, TAGLN, TNFRSF1A, WEE1, FGFR2, IL4, LGALS3BP, PTTG1, MIB1, NOTCH4, IRF1, RIGI, REL, FTCD,
RCHY1, RIDA, ACSL4, EFNA1, CREB3L3, FBLL1, ACP3, ZFHX3, NEK6, MT1M, GDF2, CALR, MIR145, HDAC3, RBMS1, EZR, ATP6V0C, TFDP2, YBX1, ADH4, LYPD4, GBA1LP, AIFM3, MIR4273, TRIM35,
HINT3, ZBTB11, SERTAD2, FAM43B, SPDYA, CEP83, HNRNPC, VIM, PEMT, TIMP3, VDAC3, TGFA, GJA1, H4C13, B3GAT1, MRM3, H4C16, PIK3CA, ITGA5, H2AC8, H2AC4, SCD5, EFNB2, CYP3A7, POLI,
ERCC2, FNDC3B, EHHADH, ZDHHC2, WNT1, FOXA2, TYRO3, SERPINF2, CTLA4, EPO, CYB5A, AGT, ALDH3B1, MIR183, GCK, TAP1, CXCL6, CCL2, SMC4, CRYL1, FOXA1, BMP4, SPRY2, HSF1, PSMB4,
CABIN1, ATF5, STAM, RELA, WNT10B, TOP2A, TAX1BP1, UBE4B, FURIN, MAPRE1, C19orf48P, STK11, MYRIP, PRB4, FAM133A, MMP3, PLA2G1B, TRIM33, ADAM17, TRIM24, CHKA, CASP2, DVL2, ADH5, FBXW7,
ACLY, S100A11, PFKFB2, MATN2, AXL, TIAM1, TAGLN2, PPIA, GABARAP, WNT3A, EIF3I, MZF1, BTBD7, NFIX, WNT3, AGO2, HNRNPDL, NLK, BTG2, CDK7, LAPTM4A, SERPINE1, DTYMK, XRCC3, GPT2,
DIO3, CLIC1, CD69, JUND, ANXA1, LPO, ONECUT1, OPN5, LPCAT3, TIPRL, KIF14, IRS2, CTPS2, PTCH1, MAP2, PTPN3, OPN3, SPRY1, DEFB106B, TNRC6B, MAPK14, EPHB4, ADH1B, CKAP4, ENTPD2,
CCDC25, SPRTN, TOP3A, CCR1, PPP1R12A, SIX1, PLA2G12B, LGALS3, FOSB, SPINK1, CD40, ACSS2, TPX2, LOX, DKK3, NPM1, SLC25A13, ACSS1, CPQ, GLYATL2, TNS2, LRG1, SREBF2, ATP2C1, SLC25A1,
IL6ST, ATP5IF1, MLH1, NTS, CYP2F1, MYD88, GLOD4, GADD45G, SLC22A7, HINT1, CLIP1, GRB2, MOGS, MAGEC1, TRADD, CARD17P, RPS5, BLVRB, PFKFB3, MMP13, CYP4B1, KTN1, MIF, RPS15A, ARHGDIA,
PAOX, LGALS7, CTSS, PALMD, MCTP1, DCXR, SSTR3, MICB, GSTM3, ROCK1, BIN3, TBP, CLDN4, ZNF177, RFC4, TNFSF9, HDAC2, PCK2, CSRP1, MKI67, SERPINB6, MT1G, CAMK1, WIF1, CENPF,
TSPY1, EPHA7, SMAD6, MTHFR, BACC1, FDFT1, ARF6, FZD1, STARD7, NUCLEOLIN, OPTN, IL18, ISG20, JUNB, MIR22, TROAP, TYK2, PFAS, TSPYL2, PREX2, MIR192, OGG1, ROMO1, AKT2, AKIRIN2,
DDX3X, TXNRD1, ATF3, MIR26B, ITGAV, ADK, PFKM, MX1, SATB1, SETD4, CCL5, PPIB, PCK1, POPDC1, IDH2, TLN1, SERPINA5, EBAG9, KLF17, MT1F, PLK2, VASH2, IFI27, C3, HNRNPA2B1,
SFRP2, SAV1, EEF1A2, DICER1, BNIP1, PPA1, ABCB6, MT1A, MAFG, CSE1L, PRDX3, OSGIN1, PAK4, IL24, TFPI, API5, CTRL, PTGR1, CDC37, SMARCAD1, RACK1, CCDC158, SRM, ZNF79, CD151,
MIR15B, LY6E, DDX5, ATAD2, GALNT14, HNRNPAB, BAMBI, TERF1, SLC2A2, ADAM10, TSPO2, CNIH4, SHH, ANAPC1, PRKDC, HTRA2, RARB, ENTREP3, CAPN2, YWHAB, ZG16, SDC1, USF1, TNFRSF18, PPP1CA,
H4C3, H4C2, H4C1, H4C6, H4C5, H4C4, H4C12, H4C11, H4C9, H4C8, CXCR3, PSMC6, H4C15, PGF, H4C14, KMT2B, SMR3B, ASH1L, MOGAT1, AICDA, SSTR5, HGFAC, FBL, PRDX2, PPT2,
TRIM14, MAP1LC3B, LRRC1, B2M, TWIST2, IRF2, AQP8, GMDS, STK26, GLI2, SHBG, TSPY3, NDUFA13, TSPY10, ISG15, GDF15, FLT3, TCP10L3, TSN, PDCD1, ABCC13, NRSN2, YTHDC2, TRIM58, LATS1,
TFPI2, XRCC5, AKR1C2, ALDH1L1, FGF21, CRY1, MSH2, APOC3, TXNDC5, MAP2K1, NME1-NME2, INTS3, B4GALNT1, LCN2, HMGA2, PLPBP, IL1A, TCEA2, PSMC3, XBP1, ADAR, GNAO1, ADA, PRPF19, ITGA1,
PAGE1, ATR, MBD2, VMP1, OR4F29, PSMG2, ALG1L1P, TMEM82, ARB2A, NECTIN2, GDA, ASNS, EPHB3, VDR, APOA4, GAL3ST1, BAG3, NAA10, PBK, SULT2B1, THRA, PCYT1A, CYP4X1, ARL16, SETD1A,
PROX1, GPRC5A, SLC39A14, CYLD, FAXDC2, LPAR1, LRRC28, ANG, BUB1B, RASL10B, KLHL35, POLR2K, LEPR, TCN2, MGAM, MIR10B, RPS27A, IL2RA, ILK, TLR2, CPT1A, CD40LG, CTAG2, TLR9, TPI1,
SENP6, LIPE, FUT6, CCR5, IGFBP7, RYK, RND3, RPL36AL, IGF2BP1, SGTB, SEC62, THEM4, SNAI2, MIR25, PLEKHF2, OAZ1, MDM4, MAGEB1, CYP2D6, DCK, ANK1, SLC25A20, GMPS, LSM12, PTGER4,
PDGFC, DDX19B, MIR203A, CCL13, DDR1, CEACAM6, MST1, ARID1A, DEK, TDRD5, SLC16A3, CTPS1, MRE11, SULT1A4, GSS, BCORL1, EPAS1, KIF15, TP53INP1, PER2, PDGFRB, DHRS2, ACOT12, LARP1, MIR185,
XPC, GPD1, XPO1, CASP7, DCN, NELFE, HAS1, ALLC, GC, FGL2, RPL24, FDPS, RARA, RCOR3, SPMAP2, DES, POTEI, DPAGT1, BAGE2, RAC2, ING1, BTRC, EEF1A1P6, MIR98, SCP2,
OAT, DPP4, CPB2, KLF10, ENTPD5, EDIL3, HOXA13, GTF2H1, S100A6, MAP3K2, ITGB4, THBD, COPA, ROCK2, POLR2C, AK5, LMNB1, NEK2, CBR1, RAB5A, NOTCH3, VCP, THBS1, SERPINA6, PRDX1,
SPHK1, RPS6KA3, FRMD1, LSM10, BUB3, HDLBP, ENG, AKR1C1, CKS2, ALDH6A1, HEATR6, TIE1, FBP1, SCGB1A1, TIGAR, CKS1B, ROCK1P1, GFUS, BASP1, HSPD1, MAPT, PLCG1, MFN2, NPY1R, SIAH1,
CA3, PNP, PRSS22, CRY2, DUSP1, NIN, ITGB8, HDAC4, CYP2D7, VWF, MARVELD2, PAGE5, CLEC4M, PSMD12, PIDD1, PPARD, SYT13, TNFRSF12A, OTUD7B, LPAR3, FSCN1, HSPA5, SIRT3, PLCH2, SDS,
NCR3, SSX5, NEDD9, MIR95, SRSF1, PRPS2, TCIM, ACSL5, DNAJB1, CD46, RECK, PPP1R13L, EIF4E, ERCC1, CDKN2B, SMS, NAP1L5, SLC27A3, SMPD1, LDHB, APOA2, CPD, IMP3, CCND3, NAT2,
FCRLB, DLEC1, ERP29, TJP1, RET, ERLIN2, FABP1, GLS2, TRMT9B, CCR2, DMRTA1, APAF1, CDCA7L, PTGES, CTDSP1, ABCE1, DOHH, UPRT, NID2, HPRT1, TEAD4, IL7R, SLC25A51, TMEM9, SRSF3,
ATG4D, PTMS, IFNA5, TALDO1, SERPINI1, LOC102724852, NPAS2, CDAN1, LCK, NPRL2, HPN, TIPE2, RPS10, TM6SF1, SYP, IL10RB, EPHA6, PRKACA, DNER, EFNA4, KIFC1, IFNB1, RBKS, ITIH2, BCL9,
DAB2, CASP4, VASH1, DAB2IP, CDH13, PDGFB, AEN, GPI, AHRR, FADS2, CD276, CCN1, MAPK1, M6PR, ATP5PB, CDS2, LAP3, RFX1, EAF2, B4GALT5, AGO1, SFN, HMGA1, SLC40A1, PYM1,
MIR9-1HG, NR5A1, NOX4, C1QBP, PAPSS1, DUSP9, MIR93, RHBDD1, UNG, PDS5B, PLAT, UACA, TPTE2, HSPB6, GLYATL1, ENO2, SYAP1, GNG10, LYVE1, CDX2, THOC1, STMN2, ALDH3A2, ILDR2, TP53I11,
TRIM22, MAPK11, FSTL3, KISS1, SIRPA, SGTA, SNORA29, MPIG6B, ANXA10, GCNT3, HAL, ASL, PTHLH, ADSL, AKT3, PRPS1L1, TUBA1C, VCAM1, CCNC, CYP51A1, GGCX, AMBP, DYNC1I1, RAB6B, PAH,
TGOLN2, MTAP, DAPP1, RARS1, PRDM2, LRP6, TUSC1, HPGD, PTPRK, KIR2DL3, SON, ALDH1A3, CD163, PBLD, RRM2, MRPL3, MTF1, MVP, ARNT2, AMFR, CCNE2, ERGIC3, SORBS3, DKK2, REG1A,
CSTA, FUBP1, TBL3, FHL2, EPHB6, EMP2, MIR191, TSG101, BMX, ABCC5, APOBEC3G, PRRC2A, IFT88, SPOCK1, SAT1, CTBP1, CDC20, MAGEB2, SAA1, CLVS1, MCM9, NUP54, LOXL2, CBLB, LMCD1,
ZNF135, UGT2B7, RNASE1, SSTR1, H2BC26, SFRP5, GPT, HIC1, ABCA1, LIG1, GSK3A, UBTF, H2BC18, MOB1B, EIF3G, CELF1, GLIPR2, OAZ2, SYK, PERP, PLIN2, MIR210, HSPB1, AMACR, H2BC1,
SLC16A4, SMARCA2, PPP2CA, H2BC5, H2BC9, SCRIB, FAT1, H1-6, USP18, TRAF2, SHCBP1, NOP53, FOXP1, RIT1, PRKCA, AGR2, PCSK1, ADGRV1, CCKBR, CLDN5

Gene set: hepatocellular carcinoma
A primary malignant neoplasm of epithelial liver cells. It ranges from a well-differentiated tumor with EPITHELIAL CELLS indistinguishable from normal HEPATOCYTES to a poorly differentiated neoplasm. The cells may be uniform or markedly pleomorphic, or form GIANT CELLS. Several classification schemes have been suggested.. Tumors or cancer of the LIVER.|A malignant tumor that arises from hepatocytes. Hepatocellular carcinoma is relatively rare in the United States but very common in all African countries south of the Sahara and in Southeast Asia. Most cases are seen in patients over the age of 50 years, but this tumor can also occur in younger individuals and even in children. Hepatocellular carcinoma is more common in males than females and is associated with hepatitis B, hepatitis C, chronic alcohol abuse and cirrhosis. Serum elevation of alpha-fetoprotein occurs in a large percentage of patients with hepatocellular carcinoma. Grossly, hepatocellular carcinoma may present as a single mass, as multiple nodules, or as diffuse liver involvement. Microscopically, there is a wide range of differentiation from tumor to tumor (well differentiated to poorly differentiated tumors). Hepatocellular carcinomas quickly metastasize to regional lymph nodes and lung. The overall median survival of untreated liver cell carcinoma is about 4 months. The most effective treatment of hepatocellular carcinoma is complete resection of the tumor. Lately, an increasing number of tumors have been treated with liver transplantation. --2002|A malignant tumor that arises from hepatocytes. Hepatocellular carcinoma is relatively rare in the United States but very common in all African countries south of the Sahara and in Southeast Asia. Most cases are seen in patients over the age of 50 years, but this tumor can also occur in younger individuals and even in children. Hepatocellular carcinoma is more common in males than females and is associated with hepatitis B, hepatitis C, chronic alcohol abuse and cirrhosis. Serum elevation of alpha-fetoprotein occurs in a large percentage of patients with hepatocellular carcinoma. Grossly, hepatocellular carcinoma may present as a single mass, as multiple nodules, or as diffuse liver involvement. Microscopically, there is a wide range of differentiation from tumor to tumor (well differentiated to poorly differentiated tumors). Hepatocellular carcinomas quickly metastasize to regional lymph nodes and lung. The overall median survival of untreated liver cell carcinoma is about 4 months. The most effective treatment of hepatocellular carcinoma is complete resection of the tumor. Lately, an increasing number of tumors have been treated with liver transplantation. (Experimental Factor Ontology, EFO_0000182)
